# polyneuropathy

Organism: Homo sapiens
Source: Rat Genome Database disease ontology annotations
Evidence codes: EXP inferred from experiment; IAGP association of genotype and phenotype; IEP expression pattern; ISO sequence orthology; TAS traceable author statement

A peripheral system disease that is characterized by damage affecting peripheral nerves (peripheral neuropathy) in roughly the same areas on both sides of the body, featuring weakness, numbness, pins-and-needles, and burning pain.

Genes annotated directly (62):
- MME (membrane metalloendopeptidase): IAGP from ClinVar PMID:28492532
- FGA (fibrinogen alpha chain): IAGP from ClinVar PMID:25741868
- TARDBP (TAR DNA binding protein): IAGP from ClinVar PMID:18802454
- INF2 (inverted formin 2): IAGP from ClinVar PMID:25741868
- SPG7 (SPG7 matrix AAA peptidase subunit, paraplegin): IAGP from ClinVar PMID:21623769; IAGP from ClinVar PMID:25741868
- CACNA1G (calcium voltage-gated channel subunit alpha1 G): IAGP from ClinVar PMID:25741868
- IL6 (interleukin 6): IEP PMID:19131463
- MED25 (mediator complex subunit 25): IAGP from ClinVar PMID:28492532
- CST3 (cystatin C): IEP PMID:11134381
- TYMP (thymidine phosphorylase): IAGP from ClinVar PMID:15781193
- HCN2 (hyperpolarization activated cyclic nucleotide gated potassium and sodium channel 2): IAGP from ClinVar PMID:25741868
- MPZ (myelin protein zero): IAGP from ClinVar PMID:10093067; IAGP from ClinVar PMID:20461396
- LMNA (lamin A/C): IAGP from ClinVar PMID:28492532
- CCNF (cyclin F): IAGP from ClinVar PMID:25741868
- RYR1 (ryanodine receptor 1): IAGP from ClinVar PMID:11524458
- TNFAIP3 (TNF alpha induced protein 3): IAGP from ClinVar PMID:25741868
- ATM (ATM serine/threonine kinase): IAGP from ClinVar PMID:11889466
- GDAP1 (ganglioside induced differentiation associated protein 1): IAGP from ClinVar PMID:12499475
- PLCG2 (phospholipase C gamma 2): IAGP from ClinVar PMID:25741868
- SOD3 (superoxide dismutase 3): IAGP PMID:12815947
- APOA4 (apolipoprotein A4): IEP PMID:19589605
- UMOD (uromodulin): IAGP from ClinVar
- ALG2 (ALG2 alpha-1,3/1,6-mannosyltransferase): IAGP from ClinVar PMID:25741868
- AGTPBP1 (ATP/GTP binding carboxypeptidase 1): IAGP from ClinVar; IAGP from ClinVar PMID:25741868
- FCGR3A (Fc gamma receptor IIIa): treatment, IAGP PMID:24487381
- DNA2 (DNA replication helicase/nuclease 2): IAGP from ClinVar PMID:25741868
- LRSAM1 (leucine rich repeat and sterile alpha motif containing 1): IAGP from ClinVar PMID:25741868
- GPD1 (glycerol-3-phosphate dehydrogenase 1): IAGP from ClinVar
- GJB1 (gap junction protein beta 1): IAGP from ClinVar PMID:14960772
- POLR3A (RNA polymerase III subunit A): IAGP from ClinVar PMID:21855841; IAGP from ClinVar PMID:25741868
- PNPLA6 (patatin like domain 6, lysophospholipase): EXP from CTD PMID:22819951
- KCNC3 (potassium voltage-gated channel subfamily C member 3): IAGP from ClinVar PMID:28492532
- IL1B (interleukin 1 beta): treatment, ISO PMID:29307658
- IGHMBP2 (immunoglobulin mu DNA binding protein 2): IAGP from ClinVar PMID:14506069
- PMP22 (peripheral myelin protein 22): IAGP from ClinVar PMID:10078969; TAS PMID:9409359
- B2M (beta-2-microglobulin): IAGP from ClinVar PMID:25741868
- REEP1 (receptor accessory protein 1): IAGP from ClinVar PMID:25741868
- NGLY1 (N-glycanase 1): IAGP from ClinVar PMID:24651605; IAGP from ClinVar PMID:25741868
- SMC1A (structural maintenance of chromosomes 1A): IAGP from ClinVar PMID:25741868
- POLR3B (RNA polymerase III subunit B): IAGP from ClinVar PMID:22036172
- MYH14 (myosin heavy chain 14): IAGP from ClinVar PMID:25741868
- SETX (senataxin): IAGP from ClinVar PMID:25741868
- TRPV4 (transient receptor potential cation channel subfamily V member 4): IAGP from ClinVar PMID:25741868
- GARS1 (glycyl-tRNA synthetase 1): IAGP from ClinVar PMID:25741868
- GNB4 (G protein subunit beta 4): IAGP from ClinVar PMID:25741868
- MT-ND1 (mitochondrially encoded NADH dehydrogenase 1): IAGP from ClinVar PMID:23246842
- SCN11A (sodium voltage-gated channel alpha subunit 11): IAGP from ClinVar
- SCN10A (sodium voltage-gated channel alpha subunit 10): IAGP from ClinVar PMID:25741868
- SERPINE1 (serpin family E member 1): IEP PMID:9201602
- PIGG (phosphatidylinositol glycan anchor biosynthesis class G (EMM blood group)): IAGP from ClinVar PMID:25741868
- CNTNAP1 (contactin associated protein 1): IAGP from ClinVar PMID:25741868
- SCP2 (sterol carrier protein 2): EXP from CTD PMID:16685654
- SOD2 (superoxide dismutase 2): IAGP PMID:12815947
- SPG11 (SPG11 vesicle trafficking associated, spatacsin): IAGP from ClinVar PMID:17322883; IAGP from ClinVar PMID:18408091
- KIF1A (kinesin family member 1A): IAGP from ClinVar PMID:21820098
- POLG (DNA polymerase gamma, catalytic subunit): IAGP from ClinVar PMID:11431686
- WASHC5 (WASH complex subunit 5): IAGP from ClinVar PMID:25741868
- TP53 (tumor protein p53): IAGP from ClinVar PMID:10871862
- DYNC1H1 (dynein cytoplasmic 1 heavy chain 1): IAGP from ClinVar PMID:28492532
- HLA-DRB1 (major histocompatibility complex, class II, DR beta 1): IAGP PMID:20211906
- SQSTM1 (sequestosome 1): IAGP from ClinVar PMID:25741868
- EPO (erythropoietin): EXP from CTD PMID:17010629

Further genes annotated to more specific terms (62):
ABCA1, ABHD12, ACOX1, AIRE, ARL6IP1, ATL1, ATL3, BACE1, CCL2, CCL28, CCL5, CCT4, CCT5, CD86, COL4A1, COQ8B, CTSB, CYC1, DHH, DMXL2, DNMT1, DST, ELP1, FLVCR1, GDNF,
GRM5, HARS1, HCRT, HNF1A, IARS2, IGF1, IGF1R, IGF2, KBTBD13, KIF5A, MARS1, MFN2, MIR15B, MMP9, NGF, NR3C1, NTRK1, POLG2, PRDM12, PSMC3, RETREG1, RFC1, RNASEH2A, RPIA, SCN1A-AS1,
SCN9A, SLC22A5, SLC25A19, SLC52A2, SOX10, SPTLC1, SPTLC2, TECPR2, TWNK, UQCRC1, WNK1, ZFHX2

Identifier: DOID:1389
Synonyms: acquired polyneuropathies; acquired polyneuropathy; Familial Polyneuropathies; Familial Polyneuropathy; inherited polyneuropathy; motor polyneuropathies
Parent terms: is a peripheral nervous system disease
Child terms with annotated genes: hereditary sensory and autonomic neuropathy (24); 46,XY gonadal dysgenesis with minifascicular neuropathy (1); mitochondrial DNA depletion syndrome 16B (1); PHARC syndrome (1); PCWH syndrome (2); Tangier disease (1); alcoholic neuropathy (5); sensory peripheral neuropathy (19); polyradiculoneuropathy (12); demyelinating polyneuropathy (12); PARKINSONISM WITH POLYNEUROPATHY (1); DEAFNESS, CATARACT, IMPAIRED INTELLECTUAL DEVELOPMENT, AND POLYNEUROPATHY (1); Leukoencephalopathy with Dystonia and Motor Neuropathy (1); Polyendocrine-Polyneuropathy Syndrome (1); Thiamine Metabolism Dysfunction Syndrome 4 (Bilateral Striatal Degeneration and Progressive Polyneuropathy Type) (1); Ribose 5-Phosphate Isomerase Deficiency (1)
